Organism: Bos taurus
Source: Gene Ontology annotations
Aspect: biological process
Evidence codes: IEA electronic annotation; ISS sequence or structural similarity

Genes annotated directly (1):
- NSRP1 (nuclear speckle splicing regulatory protein 1): involved in, ISS

Genes annotated directly: involved in, IEA (4):
NR1H4, SACK1A, SIRT1, SORL1

GO term: positive regulation of adipose tissue development
Any process that activates or increases the frequency, rate or extent of adipose tissue development.
Identifier: GO:1904179
Synonyms: up regulation of adipose tissue development; up-regulation of adipose tissue development; upregulation of adipose tissue development
Parent terms: is a positive regulation of developmental process; is a positive regulation of multicellular organismal process; is a regulation of adipose tissue development
Regulates: positively regulates adipose tissue development
